MAP2K1 (mitogen-activated protein kinase kinase 1)
Homo sapiens, TFLink, small- and large-scale evidence

Targets (6):
H2BC11 HOOK2 FOS SGK1 MAT2A PKM
